# FMN binding

Organism: Mus musculus
Source: Gene Ontology annotations
Aspect: molecular function
Evidence codes: IBA biological aspect of ancestor; IDA direct assay; IEA electronic annotation; ISO sequence orthology; ISS sequence or structural similarity

Binding to flavin mono nucleotide. Flavin mono nucleotide (FMN) is the coenzyme or the prosthetic group of various flavoprotein oxidoreductase enzymes.

Genes annotated directly (15):
- Dhodh (dihydroorotate dehydrogenase): enables, ISO
- Dus2 (dihydrouridine synthase 2): enables, ISS; IEA; ISO
- Hao1 (hydroxyacid oxidase 1, liver): enables, IEA; ISS; ISO
- Hao2 (hydroxyacid oxidase 2): enables, IEA; ISO
- Iyd (iodotyrosine deiodinase): enables, IDA PMID:19777994; ISS; IEA; ISO
- Mtrr (5-methyltetrahydrofolate-homocysteine methyltransferase reductase): enables, IEA; ISO; IBA
- Ndor1 (NADPH dependent diflavin oxidoreductase 1): enables, IEA; IBA; ISO
- Ndufv1 (NADH:ubiquinone oxidoreductase core subunit V1): enables, IEA
- Nos1 (nitric oxide synthase 1, neuronal): enables, IEA; IBA; ISO
- Nos2 (nitric oxide synthase 2, inducible): enables, IDA PMID:1383204; IEA; IBA
- Nos3 (nitric oxide synthase 3, endothelial cell): enables, IEA; IBA
- Pnpo (pyridoxine 5'-phosphate oxidase): enables, IEA; ISO
- Por (cytochrome p450 oxidoreductase): enables, IEA; IBA; ISO
- Ppcdc (phosphopantothenoylcysteine decarboxylase): enables, ISS; IBA; IEA; ISO
- Tyw1 (tRNA-yW synthesizing protein 1 homolog (S. cerevisiae)): enables, IEA

Identifier: GO:0010181
Synonyms: flavin mononucleotide binding
Parent terms: is a ribonucleotide binding; is a anion binding
